Organism: Escherichia coli K-12
Source: Gene Ontology annotations
Aspect: molecular function
Evidence codes: IBA biological aspect of ancestor; IDA direct assay; IEA electronic annotation

Genes annotated directly (1):
- purK (5-(carboxyamino)imidazole ribonucleotide synthase): enables, IDA PMID:8117684; IEA; IBA

GO term: phosphoribosylaminoimidazole carboxylase activity
Catalysis of the reaction: 5-amino-1-(5-phospho-D-ribosyl)imidazole-4-carboxylate + 2 H+ = 5-amino-1-(5-phospho-D-ribosyl)imidazole + CO2.
Identifier: GO:0004638
Parent terms: is a carboxy-lyase activity
